Organism: Rattus norvegicus
Source: miRDB v6.0
Method: targets predicted by MirTarget, scored from 50 to 100; a score above 80 is most likely real

Predicted targets, score 80 to 90 (88):
- Abcc5 (ATP binding cassette subfamily C member 5)
- Abhd17b (abhydrolase domain containing 17B, depalmitoylase)
- Abhd18 (abhydrolase domain containing 18)
- Afap1 (actin filament associated protein 1)
- Amigo2 (adhesion molecule with Ig like domain 2)
- Ankrd17 (ankyrin repeat domain 17)
- Aox4 (aldehyde oxidase 4)
- Ap3s1 (adaptor related protein complex 3 subunit sigma 1)
- Aqp3 (aquaporin 3 (Gill blood group))
- Atp1b1 (ATPase Na+/K+ transporting subunit beta 1)
- Bcl2l11 (Bcl2-like 11)
- Brd8 (bromodomain containing 8)
- Brpf1 (bromodomain and PHD finger containing, 1)
- Cacnb2 (calcium voltage-gated channel auxiliary subunit beta 2)
- Castor2 (cytosolic arginine sensor for mTORC1 subunit 2)
- Ccdc126 (coiled-coil domain containing 126)
- Cdh11 (cadherin 11)
- Cebpa (CCAAT/enhancer binding protein alpha)
- Cers2 (ceramide synthase 2)
- Csrnp1 (cysteine and serine rich nuclear protein 1)
- Dag1 (dystroglycan 1)
- Dgki (diacylglycerol kinase, iota)
- Eed (embryonic ectoderm development)
- Ehmt1 (euchromatic histone lysine methyltransferase 1)
- Ermp1 (endoplasmic reticulum metallopeptidase 1)
- Etnk1 (ethanolamine kinase 1)
- Evi5 (ecotropic viral integration site 5)
- Fam3c (FAM3 metabolism regulating signaling molecule C)
- Fbxo30 (F-box protein 30)
- Gk (glycerol kinase)
- Gpr85 (G protein-coupled receptor 85)
- Has1 (hyaluronan synthase 1)
- Ift22 (intraflagellar transport 22)
- Il17rb (interleukin 17 receptor B)
- Ing3 (inhibitor of growth family, member 3)
- Kif2a (kinesin family member 2A)
- Lrrc39 (leucine rich repeat containing 39)
- Lrrn1 (leucine rich repeat neuronal 1)
- Mapk6 (mitogen-activated protein kinase 6)
- Mfsd6 (major facilitator superfamily domain containing 6)
- Morc3 (MORC family CW-type zinc finger 3)
- Morn4 (MORN repeat containing 4)
- Msx1 (msh homeobox 1)
- Mybl1 (MYB proto-oncogene like 1)
- Nabp1 (nucleic acid binding protein 1)
- Naca (nascent polypeptide associated complex subunit alpha)
- Nek1 (NIMA-related kinase 1)
- Nfe2l2 (NFE2 like bZIP transcription factor 2)
- Nlk (nemo like kinase)
- Pbx3 (PBX homeobox 3)
- Pcmtd2 (protein-L-isoaspartate (D-aspartate) O-methyltransferase domain containing 2)
- Pds5b (PDS5 cohesin associated factor B)
- Phf3 (PHD finger protein 3)
- Phtf2 (putative homeodomain transcription factor 2)
- Piezo1 (piezo-type mechanosensitive ion channel component 1)
- Pip5k1c (phosphatidylinositol-4-phosphate 5-kinase type 1 gamma)
- Ppfia4 (PPFI scaffold protein A4)
- Ppp2r5e (protein phosphatase 2 regulatory subunit B', epsilon)
- Ppp4r3b (protein phosphatase 4, regulatory subunit 3B)
- Prkd3 (protein kinase D3)
- Prpf4b (pre-mRNA processing factor 4B)
- Ptprj (protein tyrosine phosphatase, receptor type, J)
- Rin2 (Ras and Rab interactor 2)
- Rnf111 (ring finger protein 111)
- Sh2b3 (SH2B adaptor protein 3)
- Sigmar1 (sigma non-opioid intracellular receptor 1)
- Sinhcaf (SIN3-HDAC complex associated factor)
- Slc25a1 (solute carrier family 25 member 1)
- Slc39a10 (solute carrier family 39 member 10)
- Smarcd1 (SWI/SNF related BAF chromatin remodeling complex subunit D1)
- Socs5 (suppressor of cytokine signaling 5)
- Stard13 (StAR-related lipid transfer domain containing 13)
- Stim2 (stromal interaction molecule 2)
- Sult1d1 (sulfotransferase family 1D, member 1)
- Tfpi2 (tissue factor pathway inhibitor 2)
- Tmem65 (transmembrane protein 65)
- Tp63 (tumor protein p63)
- Trappc8 (trafficking protein particle complex subunit 8)
- Tspan12 (tetraspanin 12)
- Txnrd1 (thioredoxin reductase 1)
- Ubr7 (ubiquitin protein ligase E3 component n-recognin 7)
- Unc79 (unc-79 subunit of NALCN channel complex)
- Usp47 (ubiquitin specific peptidase 47)
- Vegfa (vascular endothelial growth factor A)
- Wdfy3 (WD repeat and FYVE domain containing 3)
- Wnk1 (WNK lysine deficient protein kinase 1)
- Wsb1 (WD repeat and SOCS box-containing 1)
- Zfhx4 (zinc finger homeobox 4)

Predicted targets, score 90 to 100 (75):
- Emp2 (epithelial membrane protein 2)
- Emp1 (epithelial membrane protein 1)
- Map3k4 (mitogen activated protein kinase kinase kinase 4)
- Zeb1 (zinc finger E-box binding homeobox 1)
- Tgfbr1 (transforming growth factor, beta receptor 1)
- Ssu72 (SSU72 homolog, RNA polymerase II CTD phosphatase)
- Ezh2 (enhancer of zeste 2 polycomb repressive complex 2 subunit)
- Smarca4 (SWI/SNF related BAF chromatin remodeling complex subunit ATPase 4)
- Rock2 (Rho-associated coiled-coil containing protein kinase 2)
- Flrt3 (fibronectin leucine rich transmembrane protein 3)
- Rab1a (RAB1A, member RAS oncogene family)
- Slc30a4 (solute carrier family 30 member 4)
- Vldlr (very low density lipoprotein receptor)
- Kdm3a (lysine demethylase 3A)
- Ca13 (carbonic anhydrase 13)
- Mpzl2 (myelin protein zero-like 2)
- Nacc2 (NACC family member 2)
- Ppfia1 (PPFI scaffold protein A1)
- Fzd6 (frizzled class receptor 6)
- Slc12a2 (solute carrier family 12 member 2)
- Dstyk (dual serine/threonine and tyrosine protein kinase)
- Zfand3 (zinc finger AN1-type containing 3)
- Dipk2a (divergent protein kinase domain 2A)
- Cxcl10 (C-X-C motif chemokine ligand 10)
- Stag2 (STAG2 cohesin complex component)
- Zfp532 (zinc finger protein 532)
- Atxn1 (ataxin 1)
- Bicd2 (BICD cargo adaptor 2)
- Tshz3 (teashirt zinc finger homeobox 3)
- Efr3a (EFR3 homolog A)
- Sacm1l (SAC1 like phosphatidylinositide phosphatase)
- Six4 (SIX homeobox 4)
- Eny2 (ENY2, transcription and export complex 2 subunit)
- Mycn (MYCN proto-oncogene, bHLH transcription factor)
- Ube2a (ubiquitin-conjugating enzyme E2A)
- Tnrc18 (trinucleotide repeat containing 18)
- Nipa2 (NIPA magnesium transporter 2)
- Adamtsl3 (ADAMTS-like 3)
- Nr1d2 (nuclear receptor subfamily 1, group D, member 2)
- Rap2c (RAP2C, member of RAS oncogene family)
- Htra3 (HtrA serine peptidase 3)
- Tnrc6b (trinucleotide repeat containing adaptor 6B)
- Afdn (afadin, adherens junction formation factor)
- Phlda1 (pleckstrin homology-like domain, family A, member 1)
- Robo2 (roundabout guidance receptor 2)
- Klf3 (KLF transcription factor 3)
- Gclc (glutamate-cysteine ligase, catalytic subunit)
- Tnpo1 (transportin 1)
- Mtmr2 (myotubularin related protein 2)
- Sult4a1 (sulfotransferase family 4A, member 1)
- Usp40 (ubiquitin specific peptidase 40)
- Eif5a2 (eukaryotic translation initiation factor 5A2)
- Fbxl3 (F-box and leucine-rich repeat protein 3)
- Slc71a2 (solute carrier family 71 member 2)
- Bicra (BRD4 interacting chromatin remodeling complex associated protein)
- Ndfip1 (Nedd4 family interacting protein 1)
- Ajap1 (adherens junctions associated protein 1)
- Smarca1 (SNF2 related chromatin remodeling ATPase 1)
- Gja1 (gap junction protein, alpha 1)
- Mbnl3 (muscleblind-like splicing regulator 3)
- Papolg (poly(A) polymerase gamma)
- Cttnbp2 (cortactin binding protein 2)
- Zfp36l2 (zinc finger protein 36, C3H type-like 2)
- Cdyl (chromodomain Y-like)
- Rev3l (REV3 like, DNA directed polymerase zeta catalytic subunit)
- Stc1 (stanniocalcin 1)
- Abhd17c (abhydrolase domain containing 17C, depalmitoylase)
- Zfp746 (zinc finger protein 746)
- Pex7 (peroxisomal biogenesis factor 7)
- Cdk8 (cyclin-dependent kinase 8)
- Dr1 (down-regulator of transcription 1)
- Mob4 (MOB family member 4, phocein)
- Ube2d1 (ubiquitin-conjugating enzyme E2D 1)
- Cav3 (caveolin 3)
- Fzd4 (frizzled class receptor 4)

Transcript models since retired from RefSeq, score 80 or more (1):
NM_001106635

microRNA: rno-miR-101a-3p
